carbamoyl-phosphate synthase (ammonia) activity (GO:0004087)
Mus musculus, miEAA, GO Annotations indirect mature

microRNAs (1):
- mmu-miR-501-3p
